Organism: Homo sapiens
Source: Harmonizome dataset GDSC Cell Line Gene Expression Profiles
Set type: cell line
Association: gene-cell line associations by differential expression of gene across cell lines
Measurement: gene expression by microarray

High expression (138):
- GNAT3 (G protein subunit alpha transducin 3)
- CPOX (coproporphyrinogen oxidase)
- LRP8 (LDL receptor related protein 8)
- KLK7 (kallikrein related peptidase 7)
- NAPG (NSF attachment protein gamma)
- CTDSPL (CTD small phosphatase like)
- CD36 (CD36 molecule (CD36 blood group))
- OXR1 (oxidation resistance 1)
- TMEM106B (transmembrane protein 106B)
- CASP2 (caspase 2)
- BMP4 (bone morphogenetic protein 4)
- S100A5 (S100 calcium binding protein A5)
- MGAT5 (alpha-1,6-mannosylglycoprotein 6-beta-N-acetylglucosaminyltransferase)
- YLPM1 (YLP motif containing 1)
- PPFIBP1 (PPFIB scaffold protein 1)
- BAMBI (BMP and activin membrane bound inhibitor)
- L2HGDH (L-2-hydroxyglutarate dehydrogenase)
- NTSR1 (neurotensin receptor 1)
- TDO2 (tryptophan 2,3-dioxygenase)
- MTPAP (mitochondrial poly(A) polymerase)
- PDE4B (phosphodiesterase 4B)
- DDX21 (DExD-box helicase 21)
- MIPEP (mitochondrial intermediate peptidase)
- PTPRO (protein tyrosine phosphatase receptor type O)
- MYO19 (myosin XIX)
- SDAD1 (SDA1 domain containing 1)
- BRF1 (BRF1 general transcription factor IIIB subunit)
- ADCK2 (aarF domain containing kinase 2)
- TULP2 (TUB like protein 2)
- PPP4R3A (protein phosphatase 4 regulatory subunit 3A)
- REST (RE1 silencing transcription factor)
- EPHA1 (EPH receptor A1)
- IL36R (interleukin 36 receptor)
- LANCL1 (LanC like glutathione S-transferase 1)
- ABO (ABO, alpha 1-3-N-acetylgalactosaminyltransferase and alpha 1-3-galactosyltransferase)
- INHA (inhibin subunit alpha)
- SMAD7 (SMAD family member 7)
- HPGD (15-hydroxyprostaglandin dehydrogenase)
- SMC5 (structural maintenance of chromosomes 5)
- CHPF (chondroitin polymerizing factor)
- HSD11B2 (hydroxysteroid 11-beta dehydrogenase 2)
- KDELR3 (KDEL endoplasmic reticulum protein retention receptor 3)
- POM121 (POM121 transmembrane nucleoporin)
- TMEM115 (transmembrane protein 115)
- PRR7 (proline rich 7, synaptic)
- UNG (uracil DNA glycosylase)
- ZMYND11 (zinc finger MYND-type containing 11)
- HSPA8 (heat shock protein family A (Hsp70) member 8)
- QARS
- USP4 (ubiquitin specific peptidase 4)
- CDCA4 (cell division cycle associated 4)
- FAM120A (family with sequence similarity 120 member A)
- IER3 (immediate early response 3)
- VSNL1 (visinin like 1)
- RBM28 (RNA binding motif protein 28)
- PTGER2 (prostaglandin E receptor 2)
- XKR8 (XK related 8)
- EEF1G (eukaryotic translation elongation factor 1 gamma)
- CEP152 (centrosomal protein 152)
- MTHFD1 (methylenetetrahydrofolate dehydrogenase, cyclohydrolase and formyltetrahydrofolate synthetase 1)
- IMPDH2 (inosine monophosphate dehydrogenase 2)
- OTUD4 (OTU deubiquitinase 4)
- EGR1 (early growth response 1)
- GPR15 (G protein-coupled receptor 15)
- ADCY3 (adenylate cyclase 3)
- PPM1G (protein phosphatase, Mg2+/Mn2+ dependent 1G)
- EDAR (ectodysplasin A receptor)
- EIF3A (eukaryotic translation initiation factor 3 subunit A)
- GTF2A1 (general transcription factor IIA subunit 1)
- IL5 (interleukin 5)
- DPF2 (double PHD fingers 2)
- SLC2A1 (solute carrier family 2 member 1)
- HSD17B1 (hydroxysteroid 17-beta dehydrogenase 1)
- NAT10 (N-acetyltransferase 10)
- BRD7 (bromodomain containing 7)
- HOXB9 (homeobox B9)
- NEMF (nuclear export mediator factor)
- ID2 (inhibitor of DNA binding 2)
- GTF2H4 (general transcription factor IIH subunit 4)
- PAPOLB (poly(A) polymerase beta)
- MST1 (macrophage stimulating 1)
- SEMA3B (semaphorin 3B)
- CDC25A (cell division cycle 25A)
- ZNF74 (zinc finger protein 74)
- EFCC1 (EF-hand and coiled-coil domain containing 1)
- TTC22 (tetratricopeptide repeat domain 22)
- XRCC2 (X-ray repair cross complementing 2)
- RPL7A (ribosomal protein L7a)
- NXPE4 (neurexophilin and PC-esterase domain family member 4)
- F12 (coagulation factor XII)
- RNF43 (ring finger protein 43)
- NSUN5P2 (NSUN5 pseudogene 2)
- CACNA1D (calcium voltage-gated channel subunit alpha1 D)
- DYRK4 (dual specificity tyrosine phosphorylation regulated kinase 4)
- BHMT (betaine--homocysteine S-methyltransferase)
- HNRNPUL2 (heterogeneous nuclear ribonucleoprotein U like 2)
- ZNF174 (zinc finger protein 174)
- EIF1AX (eukaryotic translation initiation factor 1A X-linked)
- PPBPP2 (pro-platelet basic protein pseudogene 2)
- TCF7L2 (transcription factor 7 like 2)
- MSX2 (msh homeobox 2)
- RPS24 (ribosomal protein S24)
- DGCR5 (DiGeorge syndrome critical region gene 5)
- MLXIPL (MLX interacting protein like)
- ALDH1L1 (aldehyde dehydrogenase 1 family member L1)
- CDK12 (cyclin dependent kinase 12)
- ACTG1 (actin gamma 1)
- MACROD1 (mono-ADP ribosylhydrolase 1)
- SETD4 (SET domain containing 4)
- ANGEL1 (angel homolog 1)
- ACBD4 (acyl-CoA binding domain containing 4)
- GAN (gigaxonin)
- NSUN5P1 (NSUN5 pseudogene 1)
- LGALS8 (galectin 8)
- GLS2 (glutaminase 2)
- EZR (ezrin)
- ETV7 (ETS variant transcription factor 7)
- NPM3 (nucleophosmin/nucleoplasmin 3)
- TFR2 (transferrin receptor 2)
- ZDHHC18 (zDHHC palmitoyltransferase 18)
- DNAJC9 (DnaJ heat shock protein family (Hsp40) member C9)
- UBXN4 (UBX domain protein 4)
- ARL4A (ARF like GTPase 4A)
- CIRBP (cold inducible RNA binding protein)
- GPER1 (G protein-coupled estrogen receptor 1)
- KCNB2 (potassium voltage-gated channel subfamily B member 2)
- RPL17 (ribosomal protein L17)
- DOCK5 (dedicator of cytokinesis 5)
- PITX3 (paired like homeodomain 3)
- IFT54 (intraflagellar transport 54)
- HPSE (heparanase)
- RPL29 (ribosomal protein L29)
- MTA1 (metastasis associated 1)
- MPP3 (MAGUK p55 scaffold protein 3)
- SLC1A5 (solute carrier family 1 member 5)
- TNK1 (tyrosine kinase non receptor 1)
- AKAP3 (A-kinase anchoring protein 3)
- CELA2A (chymotrypsin like elastase 2A)

Low expression (111):
FBXL12, LRP12, AGK, CHFR, EPM2AIP1, TXNDC9, EID1, HLTF, ATOSB, LCMT2, HLA-DPA1, ZNF264, BTD, ASB8, SMARCA1, UST, KRABD4, NDUFC2, RWDD2A, PLIN2, ATRN, NIT1, ZNF331, SGCD, MPV17,
SRD5A3, CYP3A4, CYP20A1, SUPT20H, TAF11, ORMDL2, ST7L, QKI, HRK, DGUOK, DES, TMEM53, ZFAND6, ING4, EMC3, SEC63, GLRB, KRT10, C5AR1, ASIC3, GAMT, ZNF415, IDH3G, PSG6, TMCO1,
DOHH, ZNF468, MLH1, EXOC6B, CCDC90B, PCDHGC3, PDGFD, MTERF1, ZNF22, SMAP1, ANKRD7, ELOVL5, SIRT5, NDUFB3, MOCS3, MLF1, TYW2, TOX3, IL36G, SPATA2, NR3C1, PRKACB, TBC1D19, DAD1, RAP2A,
PUDP, LMO1, MINDY1, SLC16A7, UBL5, CSF1R, SOAT1, OGFRL1, WDR45B, IFNA10, PANX1, PYHIN1, KCNH6, MYNN, BCL2L13, ZNF14, ULK1, TINF2, CTSL, MAPK10, MYH10, TNP2, WDR5B, C1D, SERINC3,
ZNF551, DNAI4, DYNLRB1, MCTS1, YPEL5, WASHC3, STAT3, CIAO1, PCSK2, MN1, ELOC

Gene list: SW48
